Organism: Gallus gallus
Source: Gene Ontology annotations
Aspect: biological process
Evidence codes: IBA biological aspect of ancestor; IEA electronic annotation

Genes annotated directly (2):
- GJA1 (gap junction protein alpha 1): involved in, IBA; IEA
- GJC2 (gap junction protein gamma 2): involved in, IEA

Further genes annotated to more specific terms (2):
GJA5, GJC3

GO term: cell communication by electrical coupling
The process that mediates signaling interactions between one cell and another cell by transfer of current between their adjacent cytoplasms via intercellular protein channels.
Identifier: GO:0010644
Parent terms: is a cell communication
Child terms with annotated genes: cell communication by electrical coupling involved in cardiac conduction (2)
